Organism: Homo sapiens
Source: Harmonizome dataset CTD Gene-Chemical Interactions
Set type: chemical
Association: gene-chemical associations by manual literature curation
Measurement: association by literature curation

Genes (8):
ADRB2, BAX, BCL2, BNIP1, CLU, FABP3, TNNI3, TNNT2

Gene set: Metaproterenol
A phenylethanolamine that has formula C11H17NO3. (Chemical Entities of Biological Interest Ontology, CHEBI_6792)
Link: http://ctdbase.org/detail.go?type=chem&acc=D009921
